microRNA set: sensitization (GO:0046960)
Species: Mus musculus
Database: miEAA, GO Annotations indirect mature

microRNAs (12):
- mmu-miR-19b-3p
- mmu-miR-216a-5p
- mmu-miR-216b-5p
- mmu-miR-223-3p
- mmu-miR-24-3p
- mmu-miR-301b-3p
- mmu-miR-329-3p
- mmu-miR-339-5p
- mmu-miR-362-3p
- mmu-miR-466i-3p
- mmu-miR-760-5p
- mmu-miR-9-5p
